interleukin-7 receptor binding
Sus scrofa, Gene Ontology annotations

Binding to an interleukin-7 receptor.

Identifier: GO:0005139
Parent terms: is a cytokine receptor binding; is a growth factor receptor binding
Aspect: molecular function
Evidence codes: IEA electronic annotation

Genes annotated directly (1):
- IL7 (interleukin 7): enables, IEA
